Compound: propafenone
Species: Homo sapiens
Database: DSigDB
Evidence: approved drug, PubChem bioassay activity

Targets (21):
- SLC6A3 (solute carrier family 6 member 3): IC50 1.868 uM
- ADRB1 (adrenoceptor beta 1): IC50 0.354 uM
- TDP1 (tyrosyl-DNA phosphodiesterase 1): Potency 4.5981 uM; Potency 9.1745 uM; Potency 11.8856 uM; Potency 14.9631 uM
- ABCC9 (ATP binding cassette subfamily C member 9): IC50 2.2 uM
- MTOR (mechanistic target of rapamycin kinase): Potency 16.4816 uM
- CYP2D6 (cytochrome P450 family 2 subfamily D member 6 (gene/pseudogene)): IC50 4.6034 uM
- HTR2B (5-hydroxytryptamine receptor 2B): IC50 0.092 uM
- ADRB3 (adrenoceptor beta 3): IC50 0.424 uM
- ABCB1 (ATP binding cassette subfamily B member 1): EC50 0.329 uM; EC50 0.33113 uM
- DRD1 (dopamine receptor D1): Potency 10.0 uM
- HTR2A (5-hydroxytryptamine receptor 2A): IC50 0.654 uM
- KCNJ11 (potassium inwardly rectifying channel subfamily J member 11): IC50 2.2 uM
- HTR6 (5-hydroxytryptamine receptor 6): IC50 1.863 uM
- KCNH2 (potassium voltage-gated channel subfamily H member 2): IC50 2.88 uM
- HTR2C (5-hydroxytryptamine receptor 2C): IC50 0.384 uM
- CYP1A2 (cytochrome P450 family 1 subfamily A member 2): IC50 3.292 uM
- SIGMAR1 (sigma receptor chaperone 1): IC50 2.61 uM
- ADRB2 (adrenoceptor beta 2): IC50 0.052 uM
- SLC22A1 (solute carrier family 22 member 1): IC50 11.1 uM
- SLC6A2 (solute carrier family 6 member 2): IC50 3.016 uM
- SCN5A (sodium voltage-gated channel alpha subunit 5): IC50 3.3 uM
